Organism: Homo sapiens
Source: Harmonizome dataset DisGeNET Gene-Disease Associations
Set type: disease
Association: gene-disease associations curated from genetic association studies
Measurement: genetic association by data aggregation from genome-wide association and other genetic association studies

Genes (24):
AR BTG2 CDKN1B CIB1 CKAP4 CTNNB1 CXXC5 DYNLL1 EBP GSTP1 HPGDS IL1B KLK3 KRT5 MET MTOR MYC PTGS2 RICTOR RIT2 RPE65 TP63 UVRAG VDR

Gene set: Proliferative Inflammatory Atrophy
Link: https://www.disgenet.org/browser/0/1/0/C3273239
